Gene set: GOBP_RIBOSOMAL_SMALL_SUBUNIT_EXPORT_FROM_NUCLEUS
Species: Mus musculus
Database: MSigDB 2026.2.Mm, GO biological process
Description: ribosomal small subunit export from nucleus
Exact source: GO:0000056

Members (11):
- 1700009N14Rik (RIKEN cDNA 1700009N14 gene)
- Bud23 (BUD23, rRNA methyltransferase and ribosome maturation factor)
- Ltv1 (LTV1 ribosome biogenesis factor)
- Nop9 (NOP9 nucleolar protein)
- Npm1 (nucleophosmin 1)
- Nup88 (nucleoporin 88)
- Ran (RAN, member RAS oncogene family)
- Rasl2-9 (RAS-like, family 2, locus 9)
- Riok2 (RIO kinase 2)
- Rps15 (ribosomal protein S15)
- Xpo1 (exportin 1)
